# lewis lung carcinoma cell line

Organism: Homo sapiens
Source: Harmonizome dataset TISSUES Text-mining Tissue Protein Expression Evidence Scores
Set type: tissue
Association: protein-tissue associations from automated text-mining of biomedical literature
Measurement: association by text-mining

Genes (43):
BABAM2 VSIG4 CIMIP1 GLRA2 TNFSF9 KIN KNTC1 LAG3 RPSA GPR162 DEFB4A LPAR3 CD83 MMUT MGAT4C BIRC2 CTLA4 LTF FN1 DICER1 RICTOR HLA-B PER2 HBA1 HBA2
DHFR LGALS3 XIAP ALK CD4 SYK SMAD3 AQP4 TNF CXCR3 IGF1R ABCG2 C5AR1 MMP9 MUC1 HSPA4 HSPA1A PLAU
